# peptidyl-cysteine S-nitrosylation

Organism: Macaca mulatta
Source: Gene Ontology annotations
Aspect: biological process
Evidence codes: ISS sequence or structural similarity

The covalent addition of a nitric oxide (NO) group to the sulphur (S) atom of a cysteine residue in a protein, to form peptidyl-S-nitrosyl-L-cysteine.

Genes annotated directly (1):
- NOS2 (nitric oxide synthase 2): involved in, ISS

Identifier: GO:0018119
Synonyms: protein S-nitrosylation; S-nitrosylation
Parent terms: is a protein nitrosylation
